# LHX2

Organism: Homo sapiens
Source: miEAA, miRTarBase mature

microRNAs (2):
hsa-miR-124-3p, hsa-miR-196b-5p
